# Mouse Motor Cortex-cluster-Lamp5+ Egln3+ GABAergic Neuron 3

Organism: Mus musculus
Source: Enrichr library Azimuth 2023
Set type: marker genes of a cell type
Resource: https://azimuth.hubmapconsortium.org/

Genes (9):
Ndst4, Npy, Lamp5, Ptprm, Nxph1, Egln3, Fgf13, Dcc, Trpc4
